ligase activity
Pseudomonas aeruginosa PAO1, Gene Ontology annotations

Catalysis of the joining of two molecules, or two groups within a single molecule, using the energy from the hydrolysis of ATP, a similar triphosphate, or a pH gradient.

Identifier: GO:0016874
Synonyms: synthetase activity
Parent terms: is a catalytic activity
Child terms with annotated genes: ligase activity, forming carbon-oxygen bonds (26); ligase activity, forming carbon-sulfur bonds (23); ligase activity, forming carbon-nitrogen bonds (65); ligase activity, forming carbon-carbon bonds (12); ligase activity, forming phosphoric ester bonds (5); proton-transporting ATP synthase activity, rotational mechanism (10); ligase activity, forming nitrogen-metal bonds (1)
Aspect: molecular function
Evidence codes: IDA direct assay; IEA electronic annotation

Genes annotated directly (1):
- waaL (O-antigen ligase WaaL): enables, IDA PMID:17697256

Genes annotated directly: enables, IEA (9):
- aspS (aspartate--tRNA ligase)
- PA3568 (propionyl-CoA synthetase)
- PA1400 (pyruvate carboxylase)
- accA (acetyl-CoA carboxylase carboxyltransferase subunit alpha)
- gatB (aspartyl/glutamyl-tRNA amidotransferase subunit B)
- liuB (methylcrotonyl-CoA carboxylase subunit beta)
- PA5436 (acetyl-CoA carboxylase subunit alpha)
- accC (acetyl-CoA carboxylase biotin carboxylase subunit)
- atuC (geranyl-CoA carboxylase subunit beta)

Further genes annotated to more specific terms (127):
mpl, accB, atpB, guaA, bioD, atpA, PA2040, cobN, purD, purK, liuD, accD, PA1164, sucC, PA4724, sucD, atuF, pyrG, atpH, carB, pncB2, pvdJ, phzH, lysS, spuB,
PA1345, PA1997, atpC, PA4198, PA3638, pncB1, hisS, tyrS1, PA4181, purC, purM, gltX, fadD2, tyrS2, PA2268, ligA, rtcA, nadE, PA5228, atpG, glyQ, PA5508, valS, moeB, atpE,
pqsA, ambE, PA1566, coaD, PA1697, gshA, atpD, purA, gatA, PA0494, PA3459, alaS, PA0493, PA3924, PA5471, glnA, trpS, pheS, fadD1, glnS, serS, proS, argG, PA0578, PA2181,
gatC, PA1944, alg44, purL, panC, carA, PA2557, PA5522, murD, pheT, murC, ddlA, acsA1, murF, PA4939, ileS, fliI, coaC, atuH, PA1214, argS, PA1766, acsB, PA1221, murE,
pchD, rimK, PA3860, PA2555, purT, glyS, PA2084, cysS, metG, PA2103, gshB, ambB, cobB, PA3356, PA1617, PA3460, leuS, atpF, folC, ddlB, spuI, PA4583, birA, PA2106, thrS,
PA0976, PA2138
